Gene list: LINC02621
Species: Homo sapiens
Database: Enrichr library lncHUB lncRNA Co-Expression
Set type: genes whose expression correlates most with the named gene across public RNA-seq samples
Resource: https://amp.pharm.mssm.edu/lnchub/

Genes (100):
- RHCG (Rh family C glycoprotein)
- ZNF750 (zinc finger protein 750)
- SERPINB2 (serpin family B member 2)
- PLA2G4E (phospholipase A2 group IVE)
- ACER1 (alkaline ceramidase 1)
- SACK1C (scaffolding CK1 anchoring protein C)
- SPRR3 (small proline rich protein 3)
- PPL (periplakin)
- CSTB (cystatin B)
- ALOX12B (arachidonate 12-lipoxygenase, 12R type)
- DSC2 (desmocollin 2)
- SPRR2E (small proline rich protein 2E)
- LYNX1 (Ly6/neurotoxin 1)
- CIMAP2 (ciliary microtubule associated protein 2)
- TMPRSS11F (transmembrane serine protease 11F)
- CRYBG2 (crystallin beta-gamma domain containing 2)
- CSTA (cystatin A)
- LYPD5 (LY6/PLAUR domain containing 5)
- ZNF185 (zinc finger protein 185 with LIM domain)
- NOD2 (nucleotide binding oligomerization domain containing 2)
- SPRR2B (small proline rich protein 2B)
- CRNN (cornulin)
- SULT2B1 (sulfotransferase family 2B member 1)
- GLTP (glycolipid transfer protein)
- DENND2C (DENN domain containing 2C)
- LYPD3 (LY6/PLAUR domain containing 3)
- PNLIPRP3 (pancreatic lipase related protein 3)
- KRT3 (keratin 3)
- KRT4 (keratin 4)
- CRCT1 (cysteine rich C-terminal 1)
- SPRR1A (small proline rich protein 1A)
- IL36A (interleukin 36 alpha)
- VSIG10L (V-set and immunoglobulin domain containing 10 like)
- SDR9C7 (short chain dehydrogenase/reductase family 9C member 7)
- MXD1 (MAX dimerization protein 1)
- PITX1 (paired like homeodomain 1)
- SCEL (sciellin)
- DSG3 (desmoglein 3)
- ALOXE3 (arachidonate epidermal lipoxygenase 3)
- KLK13 (kallikrein related peptidase 13)
- NCCRP1 (NCCRP1, F-box associated domain containing)
- GSDMA (gasdermin A)
- RNF225 (ring finger protein 225)
- GBP6 (guanylate binding protein family member 6)
- SPRR1B (small proline rich protein 1B)
- RNF222 (ring finger protein 222)
- IL38 (interleukin 38)
- S100A12 (S100 calcium binding protein A12)
- SPINK7 (serine peptidase inhibitor Kazal type 7)
- KRT6C (keratin 6C)
- GRPEL2 (GrpE like 2, mitochondrial)
- CERS3 (ceramide synthase 3)
- GJB5 (gap junction protein beta 5)
- TMEM40 (transmembrane protein 40)
- EPGN (epithelial mitogen)
- MUC21 (mucin 21, cell surface associated)
- USH1G (USH1 protein network component sans)
- SPRR2D (small proline rich protein 2D)
- LGALSL (galectin like)
- FAM25A (family with sequence similarity 25 member A)
- KRT6B (keratin 6B)
- A2ML1 (alpha-2-macroglobulin like 1)
- RNASE7 (ribonuclease A family member 7)
- KRTDAP (keratinocyte differentiation associated protein)
- SLURP1 (secreted LY6/PLAUR domain containing 1)
- TGM3 (transglutaminase 3)
- NLRX1 (NLR family member X1)
- TMPRSS11B (transmembrane serine protease 11B)
- FAM25G (family with sequence similarity 25 member G)
- IL36RN (interleukin 36 receptor antagonist)
- RAET1E (retinoic acid early transcript 1E)
- KRT78 (keratin 78)
- TMEM154 (transmembrane protein 154)
- SLC10A6 (solute carrier family 10 member 6)
- ANXA1 (annexin A1)
- ALOX12 (arachidonate 12-lipoxygenase, 12S type)
- EVPL (envoplakin)
- IVL (involucrin)
- RAET1L (retinoic acid early transcript 1L)
- TGM5 (transglutaminase 5)
- SPRR2A (small proline rich protein 2A)
- SBSN (suprabasin)
- TGM1 (transglutaminase 1)
- SACK1G (scaffolding CK1 anchoring protein G)
- PGLYRP3 (peptidoglycan recognition protein 3)
- ENDOU (endonuclease, poly(U) specific)
- CNFN (cornifelin)
- PRSS27 (serine protease 27)
- GJB2 (gap junction protein beta 2)
- EMP1 (epithelial membrane protein 1)
- CLDN17 (claudin 17)
- SPINK5 (serine peptidase inhibitor Kazal type 5)
- TMPRSS11D (transmembrane serine protease 11D)
- IL1RN (interleukin 1 receptor antagonist)
- TMPRSS11E (transmembrane serine protease 11E)
- CYSRT1 (cysteine rich tail 1)
- YOD1 (YOD1 deubiquitinase)
- FAM25C (family with sequence similarity 25 member C)
- NEU2 (neuraminidase 2)
- ANKRD31 (ankyrin repeat domain 31)
